Relations of Homo sapiens MYBPHL in curated interaction databases, through Pathway Commons

MYBPHL interacts with CALR (IntAct) [PMID 32814053]; CASK (IntAct/BioGRID) [PMID 26186194, 28514442]; CASP6 (IntAct) [PMID 32814053]; CDK5R1 (IntAct) [PMID 32814053]; DLST (IntAct) [PMID 32814053]; DPCD (BioGRID) [PMID 33961781]; FHL3 (IntAct/BioGRID) [PMID 25416956]; GFAP (IntAct/BioGRID) [PMID 32296183, 32814053]; GFPT2 (BioGRID) [PMID 26186194]; JPH3 (IntAct) [PMID 32814053]; LAMP2 (IntAct) [PMID 32814053]; MALSU1 (IntAct/BioGRID) [PMID 32296183]; NEK7 (IntAct) [PMID 32814053]; PLEKHA6 (IntAct/BioGRID) [PMID 26186194, 28514442]; RAN (IntAct) [PMID 32814053]; TNS2 (IntAct/BioGRID) [PMID 25814554]; TRIM55 (IntAct/BioGRID) [PMID 31391242]; TRIM63 (IntAct/BioGRID) [PMID 31391242]; TTC19 (BioGRID) [PMID 26186194]; ZDHHC17 (IntAct/BioGRID) [PMID 24705354].